Organism: Mus musculus
Source: miEAA, miRWalk GO mature

microRNAs (16):
mmu-miR-124-3p mmu-miR-136-5p mmu-miR-149-5p mmu-miR-15a-5p mmu-miR-181a-5p mmu-miR-190a-5p mmu-miR-297a-5p mmu-miR-29a-3p mmu-miR-29b-3p mmu-miR-29c-3p mmu-miR-324-3p mmu-miR-340-5p mmu-miR-362-5p mmu-miR-541-5p mmu-miR-696 mmu-miR-9-5p

microRNA set: GO0007005 mitochondrion organization
